Organism: Rattus norvegicus
Source: Alliance of Genome Resources disease annotations
Evidence codes: IEA electronic annotation

Associated genes (10):
- Dym (dymeclin): implicated via orthology, IEA based on DYM (Hsa)
- Rab10 (RAB10, member RAS oncogene family): implicated via orthology, IEA based on SEC4 (Sce)
- Rab12 (RAB12, member RAS oncogene family): implicated via orthology, IEA based on SEC4 (Sce)
- Rab13 (RAB13, member RAS oncogene family): implicated via orthology, IEA based on SEC4 (Sce)
- Rab3a (RAB3A, member RAS oncogene family): implicated via orthology, IEA based on SEC4 (Sce)
- Rab3b (RAB3B, member RAS oncogene family): implicated via orthology, IEA based on SEC4 (Sce)
- Rab3c (RAB3C, member RAS oncogene family): implicated via orthology, IEA based on SEC4 (Sce)
- Rab3d (RAB3D, member RAS oncogene family): implicated via orthology, IEA based on SEC4 (Sce)
- Rab8a (RAB8A, member RAS oncogene family): implicated via orthology, IEA based on SEC4 (Sce)
- Rab8b (RAB8B, member RAS oncogene family): implicated via orthology, IEA based on SEC4 (Sce)

Further genes annotated to more specific terms (1):
- Rab33b (RAB33B, member RAS oncogene family)

Disease: Dyggve-Melchior-Clausen disease
A spondyloepimetaphyseal dysplasia characterized by clawed fingers, platyspondyly of the spine, abnormalities of the iliac crest, intellectual disability and mucopolysaccharide in the urine that has material basis in homozygous or compound heterozygous mutation in the DYM gene on chromosome 18q21.
Identifier: DOID:0111167
Synonyms: DMC; DMC disease; Dyggve-Melchior-Clausen syndrome; Dyggve-Melchior-Clausen syndrome X linked; pseudo-Morquio disease type I
Parent terms: is a autosomal recessive disease; is a spondyloepimetaphyseal dysplasia; is a intellectual disability; is a syndrome; is a Dwarfism
Child terms with annotated genes: Smith-McCort dysplasia (11)
